# isopentenyl-diphosphate delta-isomerase activity

Organism: Escherichia coli K-12
Source: Gene Ontology annotations
Aspect: molecular function
Evidence codes: IDA direct assay; IEA electronic annotation

Catalysis of the reaction: isopentenyl diphosphate = dimethylallyl diphosphate.

Genes annotated directly (1):
- idi (isopentenyl-diphosphate Delta-isomerase): enables, IDA PMID:10419945; IEA

Identifier: GO:0004452
Synonyms: isopentenyl-diphosphate D-isomerase activity
Parent terms: is a intramolecular oxidoreductase activity, transposing C=C bonds
